# Nuclear nucleosome

Organism: Homo sapiens
Source: Enrichr library Jensen COMPARTMENTS
Set type: proteins located in a subcellular compartment
Resource: http://compartments.jensenlab.org/

Genes (38):
CENPA H2AB1 H2AB3 H2AC25 H2BC1 H2BC10 H2BC11 H2BC12 H2BC13 H2BC14 H2BC15 H2BC17 H2BC18 H2BC21 H2BC26 H2BC3 H2BC4 H2BC5 H2BC6 H2BC7 H2BC8 H2BC9 H2BW1 H2BW2 H3-3A
H3-3B H3C1 H3C10 H3C11 H3C12 H3C2 H3C3 H3C4 H3C6 H3C7 H3C8 IRF4 MPHOSPH8
